Gene list: rRNA base methylation (GO:0070475)
Species: Caenorhabditis elegans
Database: WormEnrichr library Coexpression Predicted GO Biological Process 2018
Set type: genes predicted for the term from their co-expression with genes already linked to it

Genes (134):
- aatf-1 (Protein BFR2)
- abce-1 (ABC transporter, class E)
- acl-11 (Phospholipid/glycerol acyltransferase domain-containing protein)
- aos-1 (SUMO-activating enzyme subunit aos-1)
- arx-7 (Actin-related protein 2/3 complex subunit 5)
- atad-3 (ATPase family AAA domain-containing protein 3)
- ate-1 (ATE_N domain-containing protein;Arginyl-tRNA--protein transferase 1)
- B0024.11 (Putative pseudouridine synthase B0024.11)
- bop-1 (Ribosome biogenesis protein BOP1 homolog)
- C01G10.7 (Citramalyl-CoA lyase, mitochondrial)
- C06E1.9 (ASCC2 family CUE domain-containing protein)
- C11D2.4 (Queuosine 5'-phosphate N-glycosylase/hydrolase)
- C11D2.7 (PUA domain-containing protein)
- C17G10.1 (uS12 prolyl 3-hydroxylase)
- C18A3.3 (putative rRNA-processing protein EBP2 homolog)
- C34C12.8 (GrpE protein homolog, mitochondrial)
- C43E11.9 (60S ribosome subunit biogenesis protein NIP7 homolog)
- C47G2.3 (Mitochondrial import inner membrane translocase subunit tim-22)
- cdc-73 (Cell division cycle protein 73)
- ced-4 (Cell death protein 4)
- chk-1 (Serine/threonine-protein kinase chk-1)
- coq-5 (2-methoxy-6-polyprenyl-1,4-benzoquinol methylase, mitochondrial)
- cri-3 (Conserved regulator of innate immunity protein 3)
- daf-25 (Dauer abnormal formation protein 25)
- dao-5 (Nucleolar protein dao-5)
- dis-3 (putative exosome complex exonuclease RRP44)
- dkc-1 (Putative H/ACA ribonucleoprotein complex subunit 4)
- dnc-4 (Dynactin subunit 4)
- dnj-9 (J domain-containing protein)
- dscc-1 (Sister chromatid cohesion protein DCC1)
- eif-2Bdelta (Translation initiation factor eIF2B subunit delta)
- eif-3.K (Eukaryotic translation initiation factor 3 subunit K)
- eif-6 (Eukaryotic translation initiation factor 6)
- ekl-4 (DNA methyltransferase 1-associated protein 1)
- emb-30 (Abnormal embryogenesis protein 30)
- emg-1 (Ribosomal RNA small subunit methyltransferase nep-1)
- exos-7 (Ribosomal RNA-processing protein 42)
- F45G2.9 (rRNA methyltransferase 2, mitochondrial)
- F52B11.2 (putative phosphomannomutase)
- F52C12.2 (18S rRNA aminocarboxypropyltransferase)
- F52C12.6 (Protein kinase domain-containing protein;non-specific serine/threonine protein kinase)
- F55F8.3 (Periodic tryptophan protein 2 homolog)
- fars-3 (Phenylalanine--tRNA ligase beta subunit)
- fcd-2 (FANCD2)
- fnta-1 (Protein farnesyltransferase/geranylgeranyltransferase type-1 subunit alpha)
- garr-1 (putative H/ACA ribonucleoprotein complex subunit 1-like protein)
- gldi-1 (NLE domain-containing protein;WD_REPEATS_REGION domain-containing protein)
- gna-1 (Glucosamine 6-phosphate N-acetyltransferase)
- idi-1 (isopentenyl-diphosphate Delta-isomerase)
- K05C4.5 (WD_REPEATS_REGION domain-containing protein)
- K12H4.3 (Ribosome biogenesis protein BRX1 homolog)
- knl-3 (Kinetochore NuLl)
- lars-2 (leucine--tRNA ligase)
- lcmt-1 (Leucine carboxyl methyltransferase 1)
- lpd-2 (LiPid Depleted)
- lsm-3 (U6 snRNA-associated Sm-like protein LSm3)
- ltah-1.1 (Aminopeptidase ltah-1.1)
- mac-1 (Protein mac-1)
- mag-1 (Protein mago nashi homolog)
- mrpl-10 (Large ribosomal subunit protein uL10m)
- mrpl-13 (Ribosomal protein L13)
- mrpl-16 (Large ribosomal subunit protein uL16m)
- mrpl-24 (Large ribosomal subunit protein uL24m)
- mrpl-39 (Mitochondrial Ribosomal Protein, Large)
- mrps-15 (Small ribosomal subunit protein uS15m)
- mrps-16 (Small ribosomal subunit protein bS16m)
- mrps-2 (Small ribosomal subunit protein uS2m)
- mrps-21 (Mitochondrial Ribosomal Protein, Small)
- mrps-7 (Small ribosomal subunit protein uS7m)
- mtcu-2 (Protein MTO1 homolog, mitochondrial)
- mter-4 (Mitochondrial transcription termination factor family protein)
- mtrf-1L (Peptide chain release factor 1;putative peptide chain release factor 1, mitochondrial)
- mtss-1 (Single-stranded DNA-binding protein, mitochondrial)
- mut-14 (RNA helicase)
- natb-1 (N-alpha-acetyltransferase 20)
- nath-10 (RNA cytidine acetyltransferase)
- nfyb-1 (Nuclear transcription factor Y subunit nfyb-1)
- nol-10 (NUC153 domain-containing protein)
- nol-14 (Nucleolar protein 14)
- nol-16 (Nucleolar protein 16)
- nol-6 (Nucleolar protein 6)
- nol-9 (Polynucleotide 5'-hydroxyl-kinase nol-9)
- nsun-5 (26S rRNA (cytosine-C(5))-methyltransferase nsun-5)
- nud-1 (Nuclear migration protein nudC)
- pars-2 (Anticodon-binding domain-containing protein;Proline--tRNA ligase;putative proline--tRNA ligase, mitochondrial)
- phb-2 (Mitochondrial prohibitin complex protein 2)
- pnpt-1 (polyribonucleotide nucleotidyltransferase)
- pola-1 (DNA polymerase)
- prdx-6 (Thioredoxin domain-containing protein)
- pro-1 (Pre-rRNA-processing protein pro-1)
- pro-2 (Nucleolar complex protein 2 homolog)
- prp-18 (Pre-mRNA-splicing factor 18)
- psme-3 (Proteasome activator PA28 C-terminal domain-containing protein;Proteasome activator complex subunit 3)
- puf-12 (Pumilio domain-containing protein 12)
- R74.7 (Putative tRNA (cytidine(32)/guanosine(34)-2'-O)-methyltransferase)
- rae-1 (mRNA export factor rae-1)
- rbd-1 (RRM domain-containing protein)
- rfk-1 (riboflavin kinase)
- rha-2 (Putative ATP-dependent RNA helicase rha-2)
- rib-2 (Exostosin-like-3 homolog)
- rnf-121 (E3 ubiquitin ligase rnf-121)
- rpb-7 (DNA-directed RNA polymerase II subunit RPB7)
- rrp-1 (Ribosomal RNA processing protein 1 homolog)
- sec-61.B (Protein transport protein Sec61 subunit beta)
- shq-1 (Protein SHQ1 homolog)
- smg-2 (Regulator of nonsense transcripts 1)
- snr-1 (Small nuclear ribonucleoprotein Sm D3)
- snu-13 (Small nuclear ribonucleoprotein associated homolog 13)
- strt-7 (Phosphatidylcholine transfer protein)
- taf-11.3 (Transcription initiation factor TFIID subunit 11)
- taf-2 (Transcription initiation factor TFIID subunit 2)
- tdpt-1 (5'-tyrosyl-DNA phosphodiesterase)
- tmem-208 (Transmembrane protein 208)
- toe-1 (HEAT repeat-containing protein 1 homolog)
- tomm-40 (Mitochondrial import receptor subunit TOM40 homolog)
- ubh-4 (Ubiquitin carboxyl-terminal hydrolase ubh-4)
- unc-59 (Septin)
- W09G3.8 (Immediate early response 3-interacting protein 1)
- wdr-12 (Ribosome biogenesis protein WDR12 homolog)
- wdr-46 (WD repeat-containing protein 46)
- Y17G7B.18 (putative RNA methyltransferase Y17G7B.18)
- Y22D7AL.10 (10 kDa heat shock protein, mitochondrial)
- Y41C4A.9 (Digestive organ expansion factor homolog)
- Y45F10D.7 (Small-subunit processome Utp21 domain-containing protein)
- Y47D3A.21 (Density-regulated protein homolog)
- Y48A6B.3 (Putative H/ACA ribonucleoprotein complex subunit 2-like protein)
- Y48B6A.13 (Diphosphomevalonate decarboxylase)
- Y53C12B.1 (U3 small nucleolar RNA-associated protein 13 C-terminal domain-containing protein)
- Y54E10A.10 (Ribosome production factor 2 homolog)
- Y57A10A.29 (Succinate dehydrogenase assembly factor 2, mitochondrial)
- Y61A9LA.10 (Bms1-type G domain-containing protein)
- ZK1127.4 (Protein BCCIP homolog)
- ZK1127.5 (putative RNA 3'-terminal phosphate cyclase-like protein)
- ZK795.3 (Brix domain-containing protein ZK795.3)
